abducens nerve palsy
Rattus norvegicus, Rat Genome Database disease ontology annotations

A cranial nerve palsy characterized by lateral rectus muscle weakness resulting from damage to the abducens (sixth cranial) nerve.

Identifier: DOID:10865
Synonyms: 6th nerve palsies; 6th nerve palsy; abducens nerve disease; abducens nerve disorder; Abducens Nerve Palsies; abducens nerve weakness
Parent terms: is a cranial nerve palsy
Evidence codes: ISO sequence orthology

Genes annotated directly (1):
- Rlim (ring finger protein, LIM domain interacting): ISO from ClinVar PMID:25741868
